Transcription factor: ERF (ETS2 repressor factor) (part 1 of 3)
Species: Homo sapiens
Database: UniBind robust binding sites
Method: ChIP-seq peaks with a well-placed motif match, within 1000 bases of a transcription start site; from most of the collection's experiments

Genes with a site, most supported first (6428):
ENSG00000272438, DVL1, AURKAIP1, MRPL20, ATAD3A, SSU72, SSU72-AS1, CDK11B, FO704657.1, CDK11A, ENSG00000227775, GNB1, SKI, MORN1, RER1, PARK7, ENO1, ENO1-AS1, LZIC, NMNAT1, AL357140.2, UBIAD1, VPS13D, PRDM2, FBLIM1,
RNU1-1, LOC107985101, RNU1-2, MUL1, ENSG00000283234, CDC42, ENSG00000285752, LYPLA2, TMEM222, EYA3, MED18, RCC1, SNHG3, TAF12, ENSG00000229388, GMEB1, YTHDF2, ENSG00000289291, PTP4A2, LOC128031832, EIF3I, TMEM234, RBBP4, TSLIG1, CSMD2,
AGO3, MEAF6, YRDC, C1orf122, SF3A3, PPIE, ZMPSTE24, ENSG00000259943, ZMYND12, PPCS, ELOVL1, ENSG00000288772, MED8, SZT2, DMAP1, POMGNT1, EFCAB14, NRDC, ECHDC2, USP1, DOCK7, DOCK7-DT, ITGB3BP, EFCAB7, LRRC40,
SRSF11, ZZZ3, USP33, GTF2B, LRRC8B, AL596214.1, DR1, ENSG00000223745, AGL, SLC35A3, AC118553.1, ENSG00000283761, TRMT13, SASS6, EEIG2, AL356488.2, SCARNA2, GNAI3, ENSG00000290117, SLC22A15, RNVU1-19, AC253572.2, POLR3C, RNF115, RNVU1-27,
SF3B4, VPS45, ENSG00000285184, APH1A, PRPF3, MCL1, LOC107985203, LYSMD1, ENSG00000163156, VPS72, PSMB4, POGZ, IVL, INTS3, RPS27, TPM3, UBE2Q1, KHDC4, RXFP4, SEMA4A, AL138899.1, DEDD, NDUFS2, AL592295.4, AL592295.5,
NUF2, RGS5, LOC127814295, TMCO1, ENSG00000224358, POGK, PIGC, KLHL20, ZBTB37, GAS5, CACYBP, LOC105371622, TOR1AIP1, AL353708.3, SMG7, SMG7-AS1, LAD1, AC119427.1, RNPEP, SNRPE, LINC00467, ENSG00000287033, LPGAT1, LPGAT1-AS1, SMYD2,
RRP15, FBXO28, SRP9, SDE2, ENSG00000289341, LOC124904530, COG2, TARBP1, LINC01132, AKT3, COX20, BX323046.2, ZNF669, LINC02897, ZNF496, ZNF496-DT, ENSG00000289728, OR13G1, ZNF692, ZNF692-DT, LARP4B, LARP4B-DT, WDR37, FBH1, ANKRD16,
CDC123, NUDT5, AL158211.3, PDSS1, SELENOOLP, ENSG00000279212, MASTL, YME1L1, ACBD5, AL160291.1, EPC1, EPC1-AS1, ENSG00000233825, CCDC7, ENSG00000286409, ITGB1, ITGB1-DT, FZD8, MIR4683, BMS1, CSGALNACT2, CSGALNACT2-DT, HNRNPF, ZNF239, ZNF32,
ENSG00000226808, AL137026.3, ZNF22-AS1, ZNF22, ERCC6, ASAH2B, AL589794.2, PHYHIPL, ADO, AL133551.1, DDX50, SGPL1, ENSG00000289738, SEC24C, LOC124902453, NDST2, ENSG00000272916, ANXA11, AL844892.2, MINPP1, MIR4678, ENSG00000286445, KIF11, ENTPD1-AS1, ZNF518A,
AC021037.1, ZFYVE27, COX15, CUTC, ENSG00000285932, POLL, DPCD, NOLC1, NT5C2, SMNDC1, SHOC2, BBIP1, ZDHHC6, VTI1A, NHLRC2, DCLRE1A, WDR11, WDR11-DT, C10orf88, RASSF7, LMNTD2, PHRF1, TSSC4, KCNQ1, TRPM5,
CARS1, AC108448.3, OSBPL5, MMP26, EIF3F, TRIM66, RPL27A, RPS13, HPS5, GTF2H1, TSG101, ENSG00000289499, PRMT3, EIF3M, TCP11L1, TRIM44, TTC17, AC087276.2, ALKBH3, ENSG00000246250, TP53I11, ENSG00000255007, ZNF408, ARHGAP1, SLC39A13,
SLC39A13-AS1, KBTBD4, NDUFS3, SSRP1, MRPL16, MS4A12, CPSF7, SDHAF2, ENSG00000256591, FTH1, ENSG00000279491, TUT1, ENSG00000255508, MTA2, INTS5, SNORA57, CSKMT, ENSG00000255432, C11orf98, CDCA5, ZFPL1, SYVN1, FRMD8, SCYL1, ZNRD2,
ENSG00000260233, RELA, RELA-DT, CFL1, SART1, BANF1, EIF1AD, SF3B2, RAB1B, ENSG00000254762, ANKRD13D, PPP1CA, ALDH3B2, UNC93B1, C11orf24, LOC105369363, IGHMBP2, MRPL21, LTO1, FADD, CTTN, ENSG00000246889, ALG1L9P, ATG16L2, ENSG00000285693,
MRPL48, LOC100421622, C2CD3, PPME1, KLHL35, GDPD5, INTS4, RAB30, FUT4, BIRC3, DCUN1D5, FDX1, PIH1D2, NKAPD1, PAFAH1B2, ENSG00000254678, UBE4A, ARCN1, DPAGT1, ENSG00000289124, NLRX1, ARHGEF12, TBCEL, GRAMD1B, MSANTD2,
MSANTD2-AS1, FOXRED1, SRPRA, ENSG00000257271, ARHGAP32, ENSG00000279090, ENSG00000279711, LINC02730, KDM5A, CCDC77, NINJ2, NINJ2-AS1, RAD52, ERC1, AC004803.1, AC005293.1, TSPAN9, FERRY3, RAD51AP1, LTBR, NCAPD2, MRPL51, GAPDH, ZNF384, ENSG00000289303,
COPS7A, AC125494.3, ENSG00000288814, C12orf57, RNU7-1, U47924.2, EMG1, PHB2, ENSG00000290146, PEX5, AC018653.1, MANSC1, H4C16, MGP, STRAP, EPS8, PIK3C2G, LDHB, ENSG00000285854, KLHL42, MANSC4, CCDC91, AC022364.1, CAPRIN2, LINC00941,
AC010198.1, LINC02387, ETFBKMT, ENSG00000233381, DNM1L, ALG10, ALG10B, GXYLT1, TWF1, AC004241.4, SENP1, PFKM, ASB8, ZNF641, AC090115.1, CCNT1, PRKAG1, DHH-AS1, TUBA1C, ENSG00000258101, TMBIM6, NR4A1, KRT18, KRT8, CSAD,
ZNF740, SLC61A1, MYG1, MYG1-AS1, BLOC1S1, ENSG00000258311, DNAJC14, TMEM198B, RPL41, ZC3H10, SMARCC2, AC073896.4, ANKRD52, PAN2, APOF, MBD6, ARHGEF25, AGAP2-AS1, CTDSP2, MIRLET7I, LINC01465, MIRLET7IHG, AC048341.2, DPY19L2, RXYLT1,
TBK1, AC135279.4, RASSF3, RASSF3-AS1, LEMD3, LOC124902953, TMBIM4, ENSG00000228144, NUP107, LOC100507250, FRS2, CCT2, MIR3913-1, MIR3913-2, KRR1, PHLDA1, ENSG00000257839, EEA1, LINC02453, APPL2, AC078874.1, PRDM4, WSCD2, USP30, KCTD10,
UBE3B, GLTP, AC007834.1, ARPC3, ERP29, TMEM116, RPL6, PTPN11, FBXW8, PRKAB1-AS1, PRKAB1, RAB35, RAB35-AS1, GCN1, DYNLL1, SRSF9, PSMD9, ENSG00000256950, AC069503.4, DIABLO, VPS33A, ENSG00000256861, VPS37B, PITPNM2, SBNO1,
SBNO1-AS1, MIR8072, KMT5A, DDX55, GTF2H3, EIF2B1, ENSG00000279581, SFSWAP, EP400, PXMP2, POLE, ENSG00000256632, PGAM5, GOLGA3, CHFR, ENSG00000236617, IFT88, LOC105370103, IL17D, AL161772.1, C1QTNF9, CDX2, POMP, ENSG00000289569, BRCA2,
ZAR1L, SMAD9, SUPT20H, MRPS31, SLC25A15, VWA8, VWA8-AS1, CCDC122, LACC1, NUFIP1, GPALPP1, TPT1, ENSG00000170919, AL138963.4, COG3, FNDC3A, DLEU2, AL137060.3, WDFY2, MRPS31P5, VPS36, ENSG00000250299, ENSG00000273784, COMMD6, CLN5,
ENSG00000283208, NDFIP2, NDFIP2-AS1, SPRY2, FARP1, STK24, ENSG00000224418, TM9SF2, ENSG00000280734, ENSG00000203441, GGACT, ENSG00000275502, AL163534.1, ABHD13, LIG4, METTL17, SUPT16H, LOC107984643, METTL3, MRPL52, IPO4, AL136295.17, TM9SF1, ENSG00000288820, PSMA6,
KLHDC2, GMFB, MAPK1IP1L, PELI2, AL138995.1, AP5M1, EXOC5, TOMM20L, ENSG00000258658, DAAM1, GPR135, PCNX4, PCNX4-DT, SGPP1, ZBTB25, ZBTB1, ATP6V1D, EIF2S1, DCAF5, COX16, ZNF410, COQ6, FAM161B, FCF1, AREL1,
EIF2B2, MLH3, TMED10, AL691403.2, GPATCH2L, AC016526.4, AHSA1, VIPAS39, ALKBH1, SLIRP, PPP4R3A, ITPK1, ZNF839, CINP, TECPR2, RCOR1, RPL21P13, TRMT61A, ENSG00000260285, AKT1, TEX22, TJP1, AC022613.2, AVEN, EMC7,
PGBD4, EMC4, NOP10, NUTM1, AQR, TSLIG3B, BMF, SPINT1, SPINT1-AS1, NDUFAF1, CCNDBP1, AC068724.1, LOC124903478, PDIA3, CATSPER2P1, GOLM2, ENSG00000289277, SLC12A1, MYEF2, CTXN2, DUT, DUT-AS1, GALK2, COPS2, ENSG00000259467,
GABPB1, ENSG00000244879, GABPB1-IT1, USP8, AP4E1, ENSG00000273674, ARPP19, PIGB, PIGBOS1, LINC03065, TLN2, TPM1, ENSG00000259498, USP3, PPIB, TRIP4, RNU5A-1, RNU5B-1, DPP8, SLC24A1, INTS14, ZWILCH, RPL4, SMAD3, ENSG00000259347,
AAGAB, IQCH, MAP2K5, MAP2K5-DT, FEM1B, ENSG00000260657, RPLP1, ARIH1, ENSG00000261423, STOML1, UBL7, UBL7-DT, ARID3B, CLK3, AC100835.1, EDC3, ULK3, COMMD4, MAN2C1, ENSG00000260274, PTPN9, LOC101929408, UBE2Q2, FBXO22, ETFA,
CIB2, SKIC8, AC090607.5, ADAMTS7, MORF4L1, ST20-MTHFS, ENSG00000288604, TLNRD1, ENSG00000277782, RPS17, ENSG00000278013, ENSG00000284803, AP3B2, BTBD1, MIR4515, TM6SF1, AC024270.5, WDR73, SEC11A, ENSG00000291212, DET1, ENSG00000173867, FANCI, AP3S2, FURIN,
FES, UNC45A, FAM174B, AC106028.2, AC106028.4, MCTP2, MEF2A, LRRK1, ALDH1A3-AS1, TM2D3, ENSG00000289028, TARS3, AC140725.1, WASH3P, PIGQ, ENSG00000282907, RHOT2, WDR24, Z92544.2, ANTKMT, TSR3, GNPTG, UQCC4, MAPK8IP3, TBL3,
ENSG00000277602, KCTD5, ENSG00000279901, ZG16B, RBBP6, SH2B1, AC133550.3, ZNF689, ENSG00000289491, MIR762HG, MIR4519, ZNF668, ZNF646, RUSF1, RUSF1-DT, MPHOSPH10P1, ENSG00000261804, POLR2C, USB1, ZNF319, BEAN1-AS1, E2F4, LRRC36, RIPOR1, AC027682.6,
HAS3, NFAT5, MIR1538, DDX19A, DDX19A-DT, PSMD7, PSMD7-DT, ADAT1, ATMIN, ENSG00000260213, C16orf46, ENSG00000245059, MLYCD, TAF1C, CRK, MYO1C, WDR81, OVCA2, AC090617.10, TSR1, ENSG00000289388, RAP1GAP2-AS1, C1QBP, DHX33, ENSG00000262099,
MPDU1, MPDU1-AS1, RPL26, ENSG00000263809, ENSG00000288750, PIGL, DRG2, SMCR8, TOP3A, AKAP10, NOS2, POLDIP2, VMA12, ENSG00000258924, RPL23A, SNORD42B, FAM222B, FLOT2, AC024267.6, MYO18A, GOSR1, TEFM, PSMD11, CDK5R1, CCT6B,
ZNF830, RAD51D, PEX12, PIGW, MYO19, GGNBP2, SYNRG, AC243585.2, SOCS7, STARD3, ERBB2, PGAP3, WIPF2, VPS25, BECN1, PSME3, MIR6781, RPL27, TMEM101, G6PC3, GPATCH8, EFTUD2, DNAAF19, GOSR2, ENSG00000261886,
ENSG00000262633, LOC124904151, UBE2Z, ENSG00000248278, SNF8, ENSG00000289021, AC091180.3, DLX3, PPP1R9B, ANKRD40, LUC7L3, SPAG9, NME1-NME2, NME1, PCTP, TRIM25, AC015912.3, MRPS23, MKS1, LOC105371841, SUPT4H1, CLTC, AC091271.1, METTL2A, CYB561,
DDX5, CEP95, SMURF2, C17orf58, AMZ2, AC005332.1, PRKAR1A, LINC01482, ENSG00000227036, RPL38, NT5C, ENSG00000279035, MIF4GD, MIF4GD-DT, AC087749.2, H3-3B, WBP2, EXOC7, SEC14L1, SNHG20, SCARNA16, MIR6516, LOC400622, PGS1, CBX4,
ENDOV, RNF213-AS1, AC120024.1, SLC38A10, RENO1, AC110285.5, ENSG00000279692, CCDC137, OXLD1, AC139530.1, ENSG00000262660, MRPL12, MCRIP1, GPS1, RFNG, DUS1L, FASN, CCDC57, LINC01970, WDR45B, ENSG00000279613, FN3K, YES1, AP000894.4, DLGAP1,
AFG3L2, CEP76, PSMG2, SNRPD1, CABLES1, AC011731.1, RMC1, IMPACT, RNF138, ENSG00000265008, INO80C, ENSG00000267140, ENSG00000289891, RMP24, ENSG00000278986, ELP2, SLC39A6, ENSG00000288917, ARK2N, HDHD2, MBD1, ELAC1, ENSG00000267699, CCBE1, AC010776.2,
KDSR, KDSR-DT, VPS4B, ZNF407, ZNF407-AS1, PTGR3, TPGS1, ENSG00000266933, PTBP1, RPS15, C19orf25, REXO1, KLF16, ADAT3, SCAMP4, PLEKHJ1, SF3A2, ENSG00000288906, NCLN, YJU2, ENSG00000280247, SH3GL1, DPP9, ZNF558, MBD3L1,
AC008734.2, ZNF121, ZNF561, ZNF561-AS1, FBXL12, UBL5, YIPF2, TIMM29, SMARCA4, ZNF653, ENSG00000267477, ZNF799, ENSG00000268744, ZNF443, ENSG00000268870, WDR83OS, ENSG00000269590, FBXW9, LYL1, IER2, ADGRE3, ZNF333, ENSG00000225067, FAM32A, AP1M1,
AC020911.3, KLF2, CHERP, AC008764.6, SLC35E1, LOC105372295, USE1, MRPL34, ARRDC2, COPE, DDX49, TSSK6, NDUFA13, ENSG00000258674, ATP13A1, ZNF43, POP4, DPY19L3, DPY19L3-DT, NUDT19, ENSG00000267475, ENSG00000277013, ENSG00000289539, UBA2, LOC124904695,
WTIP, LINC02965, SCN1B, HPN, FFAR2, ZNF461, ZNF850, ZNF790, ZNF829, ZNF568, ZFP30, TSLIG3C, ENSG00000288919, RPS16, ZNF780A, AC005614.1, ENSG00000269749, HNRNPUL1, AC243960.3, ENSG00000289298, ARHGEF1, PAFAH1B3, PRR19, ZNF576, IRGQ,
SRRM5, ZNF45, ZNF223, ZNF112, CLASRP, GEMIN7, DMWD, CALM3, PPP5D1P, CCDC9, AC008532.1, DHX34, ENSG00000288827, NOP53, SPHK2, RPL18, BCAT2, PRRG2, NOSIP, AP2A1, NR1H2, C19orf48P, ENSG00000268889, ZNF649, ZNF528,
ZNF528-AS1, MYADM, ENSG00000228323, LENG8, LENG8-AS1, LENG9, AC010327.5, AC010327.7, PPP6R1, UBE2S, ZNF579, ZNF524, FIZ1, ZNF865, ZNF581, EPN1, AC008735.2, ZNF787, ZNF805, ZIK1, ZNF256, ZNF544, ENSG00000283515, ERVK3-1, ZSCAN22,
LOC105372480, ZNF497, ENSG00000252211, ENSG00000268230, ENSG00000269054, ZNF837, RPS5, MIR4754, ZBTB45, CHMP2A, EIPR1, TRAPPC12, RPS7, LOC124907726, PDIA6, ROCK2, DDX1, SF3B6, FAM228B, HADHA, HADHB, OST4, GTF3C2, GTF3C2-AS2, ZNF513,
WDR43, MEMO1, SLC30A6, SLC30A6-DT, YIPF4, BIRC6, EIF2AK2, NDUFAF7, CEBPZ, RMDN2, ENSG00000213594, HNRNPLL, PRKCE, SOCS5, ENSG00000222005, CALM2, ENSG00000273269, EPCAM, ERLEC1, ENSG00000115239, ACYP2, ENSG00000289065, MTIF2, SPRED2, ANTXR1,
SNRNP27, VAX2, MCEE, MPHOSPH10, TPRKB, INO80B, INO80B-WBP1, MRPL53, POLE4, USP39, C2orf68, LINC03052, ENSG00000291126, TMEM127, CIAO1, SNRNP200, UNC50, COA5, TSGA10, LIPT1, ENSG00000273155, ST6GAL2, LIMS1-AS1, SEPTIN10, SOWAHC,
POLR1B, ENSG00000287165, WASH2P, SLC35F5, ACTR3, AC110769.2, DDX18, TMEM185B, RALB, TFCP2L1, ERCC3, AC068282.1, SMPD4BP, MZT2A, ACVR2A, KIF5C, STAM2, AC079790.2, NR4A2, GPD2, UPP2, ACVR1, MARCHF7, AC009961.1, TANK,
ENSG00000224467, CIRSR, SCRN3, MTX2, CWC22, ITPRID2, OSGEPL1, OSGEPL1-AS1, GTF3C3, HSPE1, HSPD1, HSPE1-MOB4, MOB4, SPATS2L, NIF3L1, PPIL3, ORC2, ENSG00000183308, NDUFB3, HYCC2, CYP20A1, ENSG00000289294, RAPH1, PARD3B, PLEKHM3,
UNC80, RPL37A, RPL37A-DT, ARPC2, RNF25, STK36, FEV, CRYBA2, CNPPD1, ENSG00000290093, STK16, GLB1L, MIR153-1, COPS7B, ENSG00000204121, AC068134.2, ECEL1, EIF4E2, TIGD1, MIR5001, UBE2F, UBE2F-SCLY, HES6, PER2, ENSG00000283635,
ASB1, AC016999.1, COPS9, CAPN10, CAPN10-DT, MTERF4, ENSG00000289253, ATG4B, THAP4, ENSG00000235151, TRIB3, RBCK1, PSMF1, AL110114.1, FKBP1A, ENSG00000274322, MIR6869, SNRPB, ZNF343, ENSG00000256566, NOP56, MIR1292, IDH3B, ENSG00000228293, PCED1A,
VPS16, MRPS26, UBOX5, FASTKD5, ITPA, ENSG00000289494, SMOX, TMEM230, Y_RNA, SHLD1, TRMT6, MCM8, ENSG00000286235, SNAP25, SNAP25-AS1, JAG1, AL161938.1, SNRPB2, AL034428.1, OTOR, ZNF133, SMIM26, ENSG00000284776, NAA20, CFAP61,
CRNKL1, AL121759.2, XRN2, AL117332.1, ENSG00000289431, APMAP, AL035661.2, ABHD12, GINS1, NANP, ZNF337-AS1, BCL2L1, PDRG1, XKR7, KIF3B, ENSG00000287850, TRPC4AP, ENSG00000235214, EIF6, ROMO1, NFS1, SCAND1, AL035420.1, NORAD, AAR2,
RAB5IF, MANBAL, SNHG17, SNHG11, SNORA60, SNORA71E, STK4, STK4-DT, SYS1, SYS1-DBNDD2, DNTTIP1, WFDC3, SLC35H1, LOC124904917, ZMYND8, ENSG00000289848, ARFGEF2, ZNFX1, ZFAS1, SNORD12C, ENSG00000274760, ENSG00000277830, KCNB1, SLC9A8, SPATA2,
DPM1, MOCS3, ZFP64, STX16, STX16-NPEPL1, FAM217B, MTG2, ENSG00000289537, ADRM1, RPS21, RPS21-DT, RBBP8NL, LOC105372710, STMN3, RTEL1-TNFRSF6B, RTEL1, ARFRP1, ZGPAT, ENSG00000273154, PRPF6, CXADR, C21orf91, FDPSP6, MRPL39, ATP5PF,
GABPA, RWDD2B, USP16, AF129075.2, HUNK, CFAP298, CFAP298-TCP10L, SYNJ1, PAXBP1-AS1, HLCS, HLCS-AS1, AP001432.1, BRWD1, ENSG00000255568, HMGN1, FAM3B, SLC37A1, WDR4, NDUFV3, TRAPPC10, SLX9, LINC01547, MCM3AP, YBEY, C21orf58,
PCNT, IL17RA, HDHD5, HDHD5-AS1, TUBA8, ENSG00000260924, ENSG00000289481, HIRA, MRPL40, UFD1, CDC45, TANGO2, MED15, UBE2L3, YDJC, PPM1F, ENSG00000224086, TOP3B, LOC124900476, SNRPD3, GUCD1, GGT1, LRP5L, AL008721.2, Z99774.1,
MIATNB, ENSG00000275942, ENSG00000276991, ASCC2, SF3A1, CCDC157, PES1, ENSG00000213888, DEPDC5, ISX, TXN2, EIF3D, CARD10, GGA1, JOSD1, RPS19BP1, ZC3H7B, SNU13, C22orf46P, PHF21B, TRMU, DENND6B, THUMPD3, AC026191.1, SETD5,
THUMPD3-AS1, MTMR14, TADA3, ARPC4, ARPC4-TTLL3, TTLL3, FANCD2, ENSG00000291078, SEC13, RPL32, CCDC174, RBSN, ENSG00000289750, EAF1, METTL6, TBC1D5, LOC105376975, KAT2B, UBE2E1, AZI2, ZCWPW2, ENSG00000283563, RPL21P40, VILL, ACVR2B,
ACVR2B-AS1, ZKSCAN7, KIF9, KLHL18, CCDC51, TMA7, DALRD3, NDUFAF3, MIR191, USP19, APEH, RNF123, MST1, HEMK1, RAD54L2, RPL29, PPM1M, TWF2, GLYCTK, GLT8D1, SPCS1, NEK4, RFT1, TKT, DCP1A,
ARF4, ENSG00000272146, THOC7, ATXN7, PSMD6, EOGT, ENSG00000244513, CGGBP1, ZNF654, LOC128031834, C3orf38, SENP7, RPL24, ENSG00000244119, LINC01990, USF3, ARHGAP31-AS1, TIMMDC1, ENSG00000272662, GSK3B-DT, WDR5B, ENSG00000242531, WDR5B-DT, SEMA5B, RUVBL1,
RPN1, ACAD9, ACAD9-DT, ISY1, ISY1-RAB43, ENSG00000288996, RPL32P3, MRPL3, LOC105374114, TOPBP1, ENSG00000291042, ANAPC13, CEP63, ENSG00000288700, FOXL2, FOXL2NB, U2SURP, U2SURP-AS1, COMMD2, MBNL1, MBNL1-AS1, DHX36, SLC33A1, ENSG00000284952, LOC105374174,
TIPARP, LINC00886, ENSG00000240875, B3GALNT1, TERC, Telomerase-vert, NAALADL2, ZMAT3, TTC14, TTC14-DT, DVL3, EIF4G1, IGF2BP2, OPA1, EEF1A1P23, LSG1, APOD, ENSG00000224614, NAA50P2, NCBP2, NCBP2AS2, AC128709.1, PIGG, ZNF721, CTBP1,
CTBP1-DT, MAEA, UVSSA, SLC75A1, ENSG00000249673, TMEM128, ENSG00000289032, STX18, STX18-AS1, BLOC1S4, SLC2A9-AS1, BOD1L1, MIR5091, ARAP2, ARAP2-AS1, KLHL5, RFC1, SMIM14, SMIM14-DT, N4BP2, TMEM33, ENSG00000249771, TXK, CHIC2, ENSG00000287534,
RNU6-652P, UBA6, UBA6-DT, TMPRSS11F, UTP3, RUFY3, RNU6-784P, AC009570.1, GRSF1, MOB1B, MOB1B-AS1, ANKRD17, ANKRD17-DT, RCHY1, THAP6, NUP54, ENSG00000286074, CCNI, ENSG00000289496, CNOT6L, MRPL1, BMP2K, BMP2K-DT, SEC31A, HPSE,
HELQ, MRPS18C, LAMTOR3, UBE2D3, ENSG00000246560, ARHGEF38, ENSG00000250522, GSTCD, INTS12, ENSG00000288913, ZGRF1, LARP7, ARLN, SPRY1, ELF2, ENSG00000151611, ENSG00000250357, RPS3A, AC080078.1, FBXW7, MIR4453HG, MIR4453, TMEM154, PPID, AADAT,
GALNT7, GALNT7-DT, DCTD, CDKN2AIP, IRF2, IRF2-DT, AC099343.4, SNX25, CFAP97, CYP4V2, FLJ38576, MTNR1A, ENSG00000272297, FRG1, FRG1-DT, ENSG00000248925, PDCD6, PDCD6-AHRR, EXOC3, ENSG00000221990, BRD9, TRIP13, ENSG00000188002, SDHAP3, MED10,
ENSG00000287031, NSUN2, SRD5A1, CCT5, ATPSCKMT, DAP, DAP-DT, ZNF622, ENSG00000289112, SUB1, TTC23L, TTC23L-AS1, NIPBL, NIPBL-DT, NUP155, WDR70, OSMR, ENSG00000249740, RPL37, ANXA2R, DEPDC1B, ENSG00000287434, SMIM15, ENSG00000251279, KIF2A,
ENSG00000288643, SLC30A5, AK6, RAD17, TAF9, NSA2, GFM2, CRHBP, ZCCHC9, CKMT2-AS1, ARRDC3-AS1, SLF1, KIAA0825, AC025766.1, LNPEP, AC009126.1, GIN1, PPIP5K2, FBXL17, ENSG00000286503, WDR36, AC008572.1, SRP19, PGGT1B, AC008494.3,
TMED7, TMED7-TICAM2, PHAX, C5orf63, ENSG00000279446, CTXN3, RAPGEF6, RAD50, AFF4, AFF4-DT, CDKL3, SEC24A, SAR1B, HNRNPA0, ETF1, ENSG00000289155, ANKHD1, ANKHD1-DT, ANKHD1-EIF4EBP3, SRA1, WDR55, DELE1, GRPEL2, ENSG00000285736, CSNK1A1,
HMGXB3, TIGD6, RPS14, MFAP3, FAM114A2, AC025437.4, AC025437.5, UBLCP1, ENSG00000288764, NOP16, HIGD2A, FAF2, RNF44, NSD1, LMAN2, TMED9, N4BP3, RMND5B, SQSTM1, TBC1D9B, MGAT1, ENSG00000280161, ZFP62, TRIM41, RACK1,
SNORD95, RIPK1, ENSG00000272277, AL445309.1, DCDC2, LINC02980, HCG11, LINC00240, ENSG00000287966, ZNF165, AL121944.1, ENSG00000176933, ZSCAN9, ZKSCAN4, TRIM27, PPP1R11, PRR3, GNL1, DDX39B, DDX39B-AS1, SNORD84, APOM, BAG6, WHR1, DXO,
MIR219A1, RING1, ENSG00000288751, VPS52, RPS18, B3GALT4, RGL2, ENSG00000289100, ZBTB9, ENSG00000274259, ITPR3, NUDT3, SNRPC, TAF11, PPIL1, MTCH1, ENSG00000279942, YIPF3, POLR1C, MAD2L1BP, TRAM2, TRAM2-AS1, LINC00680, LOC101927293, ENSG00000283352,
KHDC1, KHDC1-AS1, ENSG00000243501, MEI4, MAP3K7, UFL1, ENSG00000233797, CCNC, LIN28B, LIN28B-AS1, ENSG00000290011, ENSG00000289020, OSTM1, ROS1, RNU6-253P, CEP85L, HDDC2, AKAP7, VNN2, TBPL1, LOC128092253, MAP7, MAP7-AS1, ARFGEF3, REPS1,
PEX3, ADAT2, RNA5SP221, PHACTR2, LTV1, PPIL4, LRP11-AS1, ZBTB2, DCPH1, RMND1, ESR1, MTRF1L, ARID1B, SYNJ2, RSPH3, TAGAP-AS1, WTAP, ACAT2, SOD2-OT1, SOD2, IGF2R, AIRN, SFT2D1, LOC100289495, MPC1,
ENSG00000261420, ENSG00000289838, WDR27, C6orf120, ENSG00000285733, ERMARD, DYNLT2, FAM120B, TBP, PDCD2, DNAAF5, PRKAR1B, INTS1, PSMG3, PSMG3-AS1, NUDT1, MRM2, ENSG00000286192, EIF3B, LFNG, RNF216, EIF2AK1, RAC1, ZDHHC4, ZNF316,
MIOS, ENSG00000272894, ICA1, ENSG00000229970, ENSG00000244239, ARL4A, HOXA7, ITPRID1, LSM5, AVL9, KBTBD2, RALA, AC004837.4, ENSG00000188185, CDK13, ENSG00000259826, MPLKIP, SUGCT, COA1, DBNL, ENSG00000288746, POLM, YKT6, NUDCD3, PURB,
AC004854.2, FASTKD4, TNS3, HUS1, GRB10, CCT6A, PSPH, CHCHD2, ZNF680, ENSG00000289015, TMEM248, NSUN5, RHBDD2, STYXL1, MDH2, PHTF2, TMEM60, ENSG00000105793, ENSG00000280440, FZD1, MTERF1, LOC112267986, ANKIB1, KRIT1, ENSG00000285953,
ENSG00000289027, RPL21P74, SLC25A13, PDAP1, BUD31, ZNF394, ZKSCAN5, ZBED8L, TRIM4, ZKSCAN1, MCM7, AP4M1, TRAPPC14, PPP1R35, PPP1R35-AS1, GNB2, SRRT, RN7SL549P, FIS1, IFT22, ALKBH4, LRWD1, MIR5090, NAPEPLD, DPY19L2P2,
SRPK2, FAM3C, WASL, WASL-DT, ZNF800, GCC1, RBM28, RNU7-27P, METTL2B, IRF5, TNPO3, TPI1P2, ZC3HC1, CYREN, AC083862.3, STMP1, LOC124900246, LUC7L2, MKRN1, MRPS33, SSBP1, WEE2-AS1, TCAF1, TPK1, ZNF398,
ZNF425, RN7SL521P, ZNF282, ACTR3C, LRRC61, ENSG00000188707, REPIN1, AGAP3, PRKAG2, ENSG00000239911, MNX1, ENSG00000243479, DNAJB6, TNKS, MTMR9, AF131216.4, CCAR2, MAK16, ERLIN2, LOC102723701, BRF2, NSD3, AC087623.2, ANK1, IKBKB,
IKBKB-DT, THAP1, ENSG00000286837, HGSNAT, ATP6V1H, TCEA1, LYN, RPS20, SNORD54, ENSG00000253603, UBXN2B, RAB2A, ENSG00000251396, YTHDF3, ENSG00000270673, MTFR1, AC084082.1, RRS1, RRS1-DT, ENSG00000245910, ARFGEF1, ARFGEF1-DT, LACTB2, XKR9, ENSG00000285579,
RDH10, RPL7, PEX2, ENSG00000288756, ENSG00000258256, PIP4P2, DPY19L4, NDUFAF6, LAPTM4B, NIPAL2, YWHAZ, KLF10, SLC25A32, DCAF13, EBAG9, EBAG9UORF, EIF3H, UTP23, MED30, DSCC1, MTBP, MRPL13, AC068228.3, C8orf76, RNF139,
RNF139-DT, NDUFB9, TATDN1, CYRIB, PHF20L1, ENSG00000283197, AC083843.2, ENSG00000289405, TRAPPC9, SLC45A4, JRK, GLI4, ZNF696, ENSG00000272172, ZNF623, ENSG00000181135, SACK1H, IQANK1, MIR4664, EXOSC4, AC109322.1, ENSG00000290230, SHARPIN, MAF1, ZNF251,
ZNF7, LOC124902108, PUM3, ENSG00000289552, RFX3, ENSG00000232104, ENSG00000288963, AK3, AL353151.2, ZDHHC21, TTC39B, DENND4C, RPS6, ACER2, AL391834.3, MTAP, ENSG00000264545, CAAP1, SMU1, STOML2, CREB3, TLN1, MIR6853, GBA2, RGP1,
AL133410.2, CLTA, DCAF10, ENSG00000180071, ENSG00000204860, FRG1HP, ENSG00000289159, AL451127.2, ENSG00000224825, TLE4, AL161782.1, TUT7, LINC02872, SPTLC1, IPPK, ERCC6L2-AS1, ERCC6L2, GABBR2, SVEP1, DNAJC25, DNAJC25-GNG10, LRRC37A5P, KIAA1958, ENSG00000230185, SNX30
